# abnormal protein localization to centromere during vegetative growth

Organism: Schizosaccharomyces pombe
Source: PomBase single-locus phenotype annotations

A cell phenotype observed in the vegetative growth phase of the life cycle in which the localization of a protein to the centromere of a chromosome is abnormal.

Genes whose perturbation gives this phenotype (1):
- csm1 (microtubule-site clamp monopolin complex subunit Csm1/Pcs1): csm1delta (deletion, microscopy) PMID:19758558

Further genes annotated to more specific terms (81):
ago1, ams2, ark1, atb2, ccp1, cdc2, cdc20, chp1, chp2, cid12, ckb1, clr1, clr3, clr4, cnp1, cnp20, csi1, ctf1, cul4, cut3, cwf10, dam1, dbp7, dcr1, dis3,
dsh1, epe1, eri1, ers1, gcn5, hht1, hht2, hht3, hip1, hrk1, hta1, hta2, lem2, mal3, mcl1, mis15, mis16, mis18, mis19, mis4, mis6, mit1, mph1, msc1, nda3,
pds5, pmt3, pob3, pol1, prp10, raf1, raf2, rdp1, rhp6, rik1, rnh1, rpb2, rtt109, scm3, seb1, set1, sfh1, sgf73, sgo2, sim3, sim4, snf21, spc7, SPOM_SPAC9G1.08C, spt16,
spt6, ssl3, swi6, tas3, teb1, wpl1

Identifier: FYPO:0000449
Synonyms: abnormal protein localisation to centromere during vegetative growth; abnormal protein localisation to chromosome, centromeric region during vegetative growth; abnormal protein localization to chromosome, centric region during vegetative growth; abnormal protein localization to chromosome, centromeric region during vegetative growth
Parent terms: is a abnormal protein localization during vegetative growth; is a abnormal protein localization to centromere
Child terms with annotated genes: decreased protein localization to centromere during vegetative growth (44); increased protein localization to centromere during vegetative growth (15); abolished protein localization to centromere during vegetative growth (19); decreased protein localization to centromere outer repeat (8); increased protein localization to centromere outer repeat (19); decreased protein localization to centromere central core during vegetative growth (12); abnormal protein localization to centromeric chromatin during vegetative growth (39); abnormal protein localization to centromere during mitotic metaphase (5)
